# Corticotropin releasing hormone receptors (CRHR)

Organism: Homo sapiens
Source: HGNC gene groups

Members (2):
- CRHR1 (corticotropin releasing hormone receptor 1)
- CRHR2 (corticotropin releasing hormone receptor 2)

Identifier: HGNC group 266
Parent terms: subgroup of G protein-coupled receptors, Class B secretin-like
